Organism: Mus musculus
Source: Enrichr library MGI Mammalian Phenotype 2017
Set type: genes associated with a phenotype

Genes (9):
- Fgfr2 (fibroblast growth factor receptor 2)
- Hesx1 (homeobox gene expressed in ES cells)
- Isl1 (ISL1 transcription factor, LIM/homeodomain)
- Lhx3 (LIM homeobox protein 3)
- Lhx4 (LIM homeobox protein 4)
- Nkx2-1 (NK2 homeobox 1)
- Nog (noggin)
- Sox3 (SRY (sex determining region Y)-box 3)
- Tcof1 (treacle ribosome biogenesis factor 1)

Gene set: MP:0013351 abnormal Rathke's pouch development
